positive regulation of skeletal muscle tissue regeneration
Homo sapiens, Gene Ontology annotations

Any process that activates or increase the rate of skeletal muscle regeneration.

Identifier: GO:0043415
Synonyms: up regulation of skeletal muscle regeneration; up-regulation of skeletal muscle regeneration; upregulation of skeletal muscle regeneration
Parent terms: is a regulation of skeletal muscle tissue regeneration; is a positive regulation of developmental growth
Regulates: positively regulates skeletal muscle tissue regeneration
Child terms with annotated genes: positive regulation of satellite cell activation involved in skeletal muscle regeneration (2)
Aspect: biological process
Evidence codes: IEA electronic annotation; ISS sequence or structural similarity

Genes annotated directly (4):
- CD36 (CD36 molecule (CD36 blood group)): involved in, ISS; IEA
- IGF1 (insulin like growth factor 1): involved in, ISS; IEA
- MAPK1 (mitogen-activated protein kinase 1): involved in, ISS; IEA
- PPARD (peroxisome proliferator activated receptor delta): involved in, IEA

Further genes annotated to more specific terms (2):
- CAPN3 (calpain 3)
- SOX15 (SRY-box transcription factor 15)
